abnormal melanocyte differentiation
Mus musculus, Mouse Genome Informatics, Mammalian Phenotype annotations of single-gene genotypes

any anomaly in the process in which a relatively unspecialized cell acquires specialized features of a melanocyte

Identifier: MP:0030908
Synonyms: abnormal melanocyte cell differentiation
Parent terms: is a abnormal melanocyte morphology; is a abnormal cell differentiation

Genes whose perturbation gives this phenotype (1):
- Sox10 (SRY (sex determining region Y)-box 10): Sox10<Dom>/Sox10<Dom> PMID:9425902
